DECANE
Homo sapiens, DSigDB

Evidence: PubChem bioassay activity

Targets (1):
- NFE2L2 (NFE2 like bZIP transcription factor 2): Ratio Potency (uM) 48.5577 uM
